# RNA helicase activity

Organism: Candidozyma auris
Source: Gene Ontology annotations
Aspect: molecular function
Evidence codes: IEA electronic annotation

Unwinding of an RNA helix, driven by ATP hydrolysis.

Genes annotated directly: enables, IEA (6):
B9J08_000109, B9J08_001105, B9J08_002424, B9J08_003094, B9J08_003467, B9J08_003795

Identifier: GO:0003724
Synonyms: ATP-dependent RNA helicase activity
Parent terms: is a helicase activity; is a ATP-dependent activity, acting on RNA; is a catalytic activity, acting on RNA
